cerebellar molecular layer morphogenesis
Canis lupus familiaris, Gene Ontology annotations

The process in which the anatomical structure of the cerebellar molecular layer is generated and organized. The molecular layer is the outermost layer of the cerebellar cortex. It contains the parallel fibers of the granule cells, interneurons such as stellate and basket cells, and the dendrites of the underlying Purkinje cells.

Identifier: GO:0021687
Parent terms: is a anatomical structure morphogenesis; part of cerebellar molecular layer development; part of cerebellar cortex morphogenesis
Aspect: biological process
Evidence codes: IEA electronic annotation

Genes annotated directly (1):
- ZNF365 (zinc finger protein 365): involved in, IEA
